BVES-AS1
Homo sapiens, Enrichr library lncHUB lncRNA Co-Expression

Set type: genes whose expression correlates most with the named gene across public RNA-seq samples
Resource: https://amp.pharm.mssm.edu/lnchub/

Genes (100):
- ACTA2 (actin alpha 2, smooth muscle)
- ACTG2 (actin gamma 2, smooth muscle)
- ANGPTL1 (angiopoietin like 1)
- ARHGAP10 (Rho GTPase activating protein 10)
- ASB2 (ankyrin repeat and SOCS box containing 2)
- ASB5 (ankyrin repeat and SOCS box containing 5)
- BAG2 (BAG cochaperone 2)
- C1QTNF2 (C1q and TNF related 2)
- C8orf88 (chromosome 8 open reading frame 88)
- CACNA1C (calcium voltage-gated channel subunit alpha1 C)
- CALD1 (caldesmon 1)
- CAND2 (cullin associated and neddylation dissociated 2 (putative))
- CASQ2 (calsequestrin 2)
- CDKN2C (cyclin dependent kinase inhibitor 2C)
- CFL2 (cofilin 2)
- CNN1 (calponin 1)
- CSRP1 (cysteine and glycine rich protein 1)
- DACT3 (dishevelled binding antagonist of beta catenin 3)
- DES (desmin)
- DMD (dystrophin)
- DMPK (DM1 protein kinase)
- DNAJB5 (DnaJ heat shock protein family (Hsp40) member B5)
- EMILIN1 (elastin microfibril interfacer 1)
- EPM2A (EPM2A glucan phosphatase, laforin)
- FBXL22 (F-box and leucine rich repeat protein 22)
- FBXO32 (F-box protein 32)
- FERMT2 (FERM domain containing kindlin 2)
- FHL3 (four and a half LIM domains 3)
- FILIP1 (filamin A interacting protein 1)
- FLNA (filamin A)
- FLNC (filamin C)
- GID4 (GID complex subunit 4 homolog)
- GIPC3 (GIPC PDZ domain containing family member 3)
- GJC1 (gap junction protein gamma 1)
- HMCN2 (hemicentin 2)
- HSF2 (heat shock transcription factor 2)
- HSPB6 (heat shock protein family B (small) member 6)
- HSPB7 (heat shock protein family B (small) member 7)
- ILK (integrin linked kinase)
- IRAG1 (inositol 1,4,5-triphosphate receptor associated 1)
- ITGA7 (integrin subunit alpha 7)
- ITGA8 (integrin subunit alpha 8)
- ITGB1BP2 (integrin subunit beta 1 binding protein 2)
- JAM3 (junctional adhesion molecule 3)
- JPH2 (junctophilin 2)
- KANK2 (KN motif and ankyrin repeat domains 2)
- KCNMB1 (potassium calcium-activated channel subfamily M regulatory beta subunit 1)
- LDB3 (LIM domain binding 3)
- LMO1 (LIM domain only 1)
- LMOD1 (leiomodin 1)
- LSM11 (LSM11, U7 small nuclear RNA associated)
- MAP3K20 (mitogen-activated protein kinase kinase kinase 20)
- MAPK7 (mitogen-activated protein kinase 7)
- MICAL1 (microtubule associated monooxygenase, calponin and LIM domain containing 1)
- MRGPRF (MAS related GPR family member F)
- MSRB3 (methionine sulfoxide reductase B3)
- MYH11 (myosin heavy chain 11)
- MYL9 (myosin light chain 9)
- MYLK (myosin light chain kinase)
- MYOCD (myocardin)
- MYOM1 (myomesin 1)
- NDE1 (nudE neurodevelopment protein 1)
- NEXN (nexilin F-actin binding protein)
- NIBAN1 (niban apoptosis regulator 1)
- PCSK7 (proprotein convertase subtilisin/kexin type 7)
- PDLIM3 (PDZ and LIM domain 3)
- PDLIM7 (PDZ and LIM domain 7)
- PGM5 (phosphoglucomutase 5)
- PLEKHO1 (pleckstrin homology domain containing O1)
- PLN (phospholamban)
- PLPP7 (phospholipid phosphatase 7 (inactive))
- POPDC1 (popeye domain cAMP effector 1)
- POPDC2 (popeye domain cAMP effector 2)
- POPDC3 (popeye domain cAMP effector 3)
- PPP1R12B (protein phosphatase 1 regulatory subunit 12B)
- PPP1R14A (protein phosphatase 1 regulatory inhibitor subunit 14A)
- PTGES3L (prostaglandin E synthase 3 like)
- RAB23 (RAB23, member RAS oncogene family)
- RAB9B (RAB9B, member RAS oncogene family)
- RAP1A (RAP1A, member of RAS oncogene family)
- RASL12 (RAS like family 12)
- RUSC2 (RUN and SH3 domain containing 2)
- SELENOM (selenoprotein M)
- SGCA (sarcoglycan alpha)
- SH3BGR (SH3 domain binding glutamate rich protein)
- SLMAP (sarcolemma associated protein)
- SMIM10 (small integral membrane protein 10)
- SMTN (smoothelin)
- SPEG (striated muscle enriched protein kinase)
- ST3GAL3 (ST3 beta-galactoside alpha-2,3-sialyltransferase 3)
- SVIL (supervillin)
- SYNC (syncoilin, intermediate filament protein)
- SYNM (synemin)
- SYNPO2 (synaptopodin 2)
- TAGLN (transgelin)
- TGFB1I1 (transforming growth factor beta 1 induced transcript 1)
- TPM1 (tropomyosin 1)
- TPM2 (tropomyosin 2)
- TSPAN2 (tetraspanin 2)
- TTLL7 (tubulin tyrosine ligase like 7)
